Organism: Homo sapiens
Source: miEAA, miRWalk GO mature

microRNAs (13):
- hsa-miR-1-3p
- hsa-miR-103a-3p
- hsa-miR-10a-5p
- hsa-miR-124-3p
- hsa-miR-125b-5p
- hsa-miR-192-5p
- hsa-miR-193b-3p
- hsa-miR-215-5p
- hsa-miR-29c-3p
- hsa-miR-324-5p
- hsa-miR-615-3p
- hsa-miR-7-5p
- hsa-miR-92b-3p

microRNA set: GO0005947 mitochondrial alpha ketoglutarate dehydrogenase complex
